# retinitis pigmentosa 90

Organism: Homo sapiens
Source: Alliance of Genome Resources disease annotations
Evidence codes: IAGP association of genotype and phenotype

A retinitis pigmentosa characterized by onset in the first decade of life of night blindness that has material basis in homozygous or compound heterozygous mutation in the IDH3A gene on chromosome 15q25.1.

Associated genes (1):
- IDH3A (isocitrate dehydrogenase (NAD(+)) 3 catalytic subunit alpha): implicated, IAGP

Identifier: DOID:0112147
Synonyms: IDH3A-RELATED CONDITION; RP90
Parent terms: is a autosomal recessive disease; is a retinitis pigmentosa
